microRNA set: UUGUAGG
Species: Mus musculus
Database: miEAA, miRBase Seed family mature

microRNAs (1):
mmu-miR-6896-5p
